# PD148538

Organism: Homo sapiens
Source: Probes & Drugs

Targets (5):
- NOD1 (nucleotide binding oligomerization domain containing 1): biochemical pActivity 4.96
- POLB (DNA polymerase beta): biochemical pActivity 6.85
- RXFP1 (relaxin family peptide receptor 1): biochemical pActivity 4.65
- FBXO3 (F-box protein 3): biochemical pActivity 4.7
- TNF (tumor necrosis factor): biochemical pActivity 4.82
